Organism: Homo sapiens
Source: Harmonizome dataset GO Biological Process Annotations 2015
Set type: biological process

Genes (7):
- AMBP (alpha-1-microglobulin/bikunin precursor)
- BLVRA (biliverdin reductase A)
- BLVRB (biliverdin reductase B)
- HMOX1 (heme oxygenase 1)
- HMOX2 (heme oxygenase 2)
- UGT1A1 (UDP glucuronosyltransferase family 1 member A1)
- UGT1A4 (UDP glucuronosyltransferase family 1 member A4)

Set: pigment catabolic process
The chemical reactions and pathways resulting in the breakdown of a pigment, any general or particular coloring matter in living organisms, e.g. melanin. (Gene Ontology, GO_0046149)
Link: http://amigo.geneontology.org/amigo/term/GO:0046149
